Phenotype: decreased fatty acid beta-oxidation
Species: Mus musculus
Database: Mouse Genome Informatics, Mammalian Phenotype annotations of single-gene genotypes
Description: decreased rate or incidence of the process that results in the complete oxidation of a long-chain fatty acid, beginning with the addition of coenzyme A to a fatty acid, with successive cycles of reactions during each of which the fatty acid is shortened by a two-carbon fragment removed as acetyl coenzyme A; the cycle continues until only two or three carbons remain (as acetyl-CoA or propionyl-CoA respectively)
Identifier: MP:0014174
Parent terms: is a abnormal fatty acid beta-oxidation

Genes whose perturbation gives this phenotype (8):
- Adck2 (aarF domain containing kinase 2): Adck2<tm1(KOMP)Vlcg>/Adck2<+> PMID:31480808
- Adipoq (adiponectin, C1Q and collagen domain containing): Adipoq<tm1Chan>/Adipoq<tm1Chan> PMID:12151381
- Aldh1l2 (aldehyde dehydrogenase 1 family, member L2): Aldh1l2<tm2e(KOMP)Wtsi>/Aldh1l2<tm2e(KOMP)Wtsi> PMID:33168096
- Gt(ROSA)26Sor (gene trap ROSA 26, Philippe Soriano): Gt(ROSA)26Sor<tm1.1(CAG-Upp1,-GFP)Gp>/Gt(ROSA)26Sor<+> PMID:23355744
- Hsd17b13 (hydroxysteroid (17-beta) dehydrogenase 13): Hsd17b13<tm1Lex>/Hsd17b13<tm1Lex> PMID:29401633
- Mtln (mitoregulin): Mtln<em1Rlbd>/Mtln<em1Rlbd> PMID:29949756
- Oma1 (OMA1 zinc metallopeptidase): Oma1<tm1Otin>/Oma1<tm1Otin> PMID:22433842
- Slc52a3 (solute carrier protein family 52, member 3): Slc52a3<tm2a(KOMP)Wtsi>/Slc52a3<tm2a(KOMP)Wtsi> PMID:27272163
